Organism: Homo sapiens
Source: Rat Genome Database disease ontology annotations
Evidence codes: IAGP association of genotype and phenotype

Genes annotated directly (1):
- RLIM (ring finger protein, LIM domain interacting): IAGP from ClinVar; IAGP from OMIM; IAGP from ClinVar PMID:25741868; 1 more

Disease: Tonne-Kalscheuer syndrome
A syndromic X-linked intellectual disability characterized by global developmental delay, impaired intellectual development, speech delay, and behavioral abnormalities in most patients and variable congenital anomalies in some patients that has material basis in mutation in the RLIM gene on chromosome Xq13.2.
Identifier: DOID:0112042
Synonyms: intellectual developmental disorder with or without hand and foot anomalies, genital anomalies, or congenital diaphragmatic hernia; INTELLECTUAL DISABILITY, X-LINKED 61; MRX61; RLIM-related syndromic intellectual disability; TOKAS; X-linked mental retardation 61
Parent terms: is a syndromic X-linked intellectual disability
